COL6A3 (Homo sapiens): relations recorded in curated interaction databases

COL6A3 interacts with APBB1 (IntAct) [PMID 24284412]; BMI1 (IntAct) [PMID 34316702]; CGAS (BioGRID) [PMID 30471916]; DYSF (IntAct/BioGRID) [PMID 23414517]; GAN (BioGRID) [PMID 26460568]; GRN (IntAct) [PMID 26370502]; ITGA1 (HPRD) [PMID 8387021]; ITGA2 (HPRD) [PMID 8387021]; ITGA5 (HPRD) [PMID 8387021]; ITGB1 (HPRD) [PMID 8387021]; ITGB3 (HPRD) [PMID 8387021]; LAIR2 (BioGRID) [PMID 33961781]; METTL14 (BioGRID) [PMID 36597993]; MMP2 (HPRD) [PMID 8862926]; NEK4 (IntAct/BioGRID) [PMID 25798074]; PDIA3 (IntAct) [PMID 17170699]; PXN (BIND) [PMID 15163412]; SOX2 (BioGRID) [PMID 21280222]; TRIM33 (BioGRID) [PMID 36261009].
COL6A3 is in a complex with COL6A1 (IntAct) [PMID 1916105, 14681455, 17876790]; COL6A2 (IntAct) [PMID 1916105, 14681455, 17876790]; ITGA1 (CORUM) [PMID 8387021]; ITGA2 (CORUM) [PMID 8387021]; ITGA5 (CORUM) [PMID 8387021]; ITGB1 (CORUM) [PMID 8387021]; ITGB3 (CORUM) [PMID 8387021].